Organism: Homo sapiens
Source: Harmonizome dataset CTD Gene-Chemical Interactions
Set type: chemical
Association: gene-chemical associations by manual literature curation
Measurement: association by literature curation

Genes (69):
- ABCC8 (ATP binding cassette subfamily C member 8)
- ACHE (acetylcholinesterase (Yt blood group))
- ADCY5 (adenylate cyclase 5)
- ADORA2A (adenosine A2a receptor)
- ADRA2B (adrenoceptor alpha 2B)
- AGT (angiotensinogen)
- ALOX15 (arachidonate 15-lipoxygenase)
- APOE (apolipoprotein E)
- APP (amyloid beta precursor protein)
- ASS1 (argininosuccinate synthase 1)
- BCHE (butyrylcholinesterase)
- CALCA (calcitonin related polypeptide alpha)
- CAV1 (caveolin 1)
- CHRM1 (cholinergic receptor muscarinic 1)
- CHRM2 (cholinergic receptor muscarinic 2)
- CHRM3 (cholinergic receptor muscarinic 3)
- CHRM4 (cholinergic receptor muscarinic 4)
- CHRM5 (cholinergic receptor muscarinic 5)
- CHRNA1 (cholinergic receptor nicotinic alpha 1 subunit)
- CHRNA10 (cholinergic receptor nicotinic alpha 10 subunit)
- CHRNA2 (cholinergic receptor nicotinic alpha 2 subunit)
- CHRNA3 (cholinergic receptor nicotinic alpha 3 subunit)
- CHRNA4 (cholinergic receptor nicotinic alpha 4 subunit)
- CHRNA7 (cholinergic receptor nicotinic alpha 7 subunit)
- CHRNA9 (cholinergic receptor nicotinic alpha 9 subunit)
- CHRNB1 (cholinergic receptor nicotinic beta 1 subunit)
- CHRNB2 (cholinergic receptor nicotinic beta 2 subunit)
- CHRNB4 (cholinergic receptor nicotinic beta 4 subunit)
- CHRND (cholinergic receptor nicotinic delta subunit)
- CHRNE (cholinergic receptor nicotinic epsilon subunit)
- CHRNG (cholinergic receptor nicotinic gamma subunit)
- CSF2 (colony stimulating factor 2)
- CYBB (cytochrome b-245 beta chain)
- EDN1 (endothelin 1)
- ESR1 (estrogen receptor 1)
- FBN1 (fibrillin 1)
- FKBP1B (FKBP prolyl isomerase 1B)
- GCH1 (GTP cyclohydrolase 1)
- GCLM (glutamate-cysteine ligase modifier subunit)
- GPX1 (glutathione peroxidase 1)
- HMOX1 (heme oxygenase 1)
- IL1B (interleukin 1 beta)
- IL1RN (interleukin 1 receptor antagonist)
- IL5 (interleukin 5)
- IL5RA (interleukin 5 receptor subunit alpha)
- KCNJ8 (potassium inwardly rectifying channel subfamily J member 8)
- KCNMA1 (potassium calcium-activated channel subfamily M alpha 1)
- LEPR (leptin receptor)
- LPL (lipoprotein lipase)
- MMP9 (matrix metallopeptidase 9)
- NCF1 (neutrophil cytosolic factor 1)
- NOS2 (nitric oxide synthase 2)
- NOS3 (nitric oxide synthase 3)
- NOX5 (NADPH oxidase 5)
- PKD1 (polycystin 1, transient receptor potential channel interacting)
- POMC (proopiomelanocortin)
- PPP1R14A (protein phosphatase 1 regulatory inhibitor subunit 14A)
- RHOA (ras homolog family member A)
- SIGMAR1 (sigma receptor chaperone 1)
- SIRT1 (sirtuin 1)
- SLC17A8 (solute carrier family 17 member 8)
- SLURP1 (secreted LY6/PLAUR domain containing 1)
- SOD1 (superoxide dismutase 1)
- SOD2 (superoxide dismutase 2)
- TAC1 (tachykinin precursor 1)
- THRB (thyroid hormone receptor beta)
- TNF (tumor necrosis factor)
- TRPC6 (transient receptor potential cation channel subfamily C member 6)
- VIM (vimentin)

Gene set: Acetylcholine
Link: http://ctdbase.org/detail.go?type=chem&acc=D000109
